dimethylallyl diphosphate biosynthetic process
Macaca mulatta, Gene Ontology annotations

The chemical reactions and pathways resulting in the formation of dimethylallyl diphosphate.

Identifier: GO:0050992
Synonyms: dimethylallyl diphosphate anabolism; dimethylallyl diphosphate biosynthesis; dimethylallyl diphosphate formation; dimethylallyl diphosphate synthesis; dimethylallyl pyrophosphate biosynthesis; dimethylallyl pyrophosphate biosynthetic process
Parent terms: is a phospholipid biosynthetic process; is a dimethylallyl diphosphate metabolic process
Aspect: biological process
Evidence codes: IEA electronic annotation

Genes annotated directly (1):
- IDI1 (isopentenyl-diphosphate delta isomerase 1): involved in, IEA
